nucleotide-excision repair
Candida parapsilosis CDC317, Gene Ontology annotations

A DNA repair process in which a small region of the strand surrounding the damage is removed from the DNA helix as an oligonucleotide. The small gap left in the DNA helix is filled in by the sequential action of DNA polymerase and DNA ligase. Nucleotide excision repair recognizes a wide range of substrates, including damage caused by UV irradiation (pyrimidine dimers and 6-4 photoproducts) and chemicals (intrastrand cross-links and bulky adducts).

Identifier: GO:0006289
Synonyms: NER; pyrimidine-dimer repair, DNA damage excision
Parent terms: is a DNA repair
Child terms with annotated genes: pyrimidine dimer repair by nucleotide-excision repair (1); transcription-coupled nucleotide-excision repair (2); global genome nucleotide-excision repair (1); nucleotide-excision repair involved in interstrand cross-link repair (5)
Aspect: biological process
Evidence codes: IEA electronic annotation

Genes annotated directly: acts upstream of or within, IEA (6):
CPAR2_213440, OGG1, RAD14, RAD16, RAD23, RAD7

Further genes annotated to more specific terms (6):
CPAR2_102180 CPAR2_106370 CPAR2_200750 CPAR2_700330 RAD1 RAD2
